Organism: Homo sapiens
Source: miEAA, miRWalk Diseases mature

microRNAs (1):
hsa-miR-1-3p

microRNA set: Cardiac Death| Death caradiac
